phospholipase C-activating G protein-coupled receptor signaling pathway
Homo sapiens, miEAA, miRPathDB GO Biological process mature

microRNAs (2):
- hsa-miR-22-3p
- hsa-miR-3927-5p
